MARK2 (microtubule affinity regulating kinase 2)
Homo sapiens, KEA3, PhosphoSitePlus 2021 library

Content: substrates from PhosphoSitePlus

Substrates (15):
- ARHGEF2 (Rho/Rac guanine nucleotide exchange factor 2)
- BAIAP2 (BAR/IMD domain containing adaptor protein 2)
- DLG4 (discs large MAGUK scaffold protein 4)
- FEZ1 (fasciculation and elongation protein zeta 1)
- HDAC4 (histone deacetylase 4)
- HDAC5 (histone deacetylase 5)
- HDAC7 (histone deacetylase 7)
- KIF13B (kinesin family member 13B)
- MAPT (microtubule associated protein tau)
- MARK2 (microtubule affinity regulating kinase 2)
- PARD3 (par-3 family cell polarity regulator)
- PINK1 (PTEN induced kinase 1)
- RAB11FIP2 (RAB11 family interacting protein 2)
- RNF41 (ring finger protein 41)
- UTRN (utrophin)
